TEAD4
Homo sapiens, Harmonizome dataset JASPAR Predicted Human Transcription Factor Targets 2025

TEA domain family member 4. This gene product is a member of the transcriptional enhancer factor (TEF) family of transcription factors, which contain the TEA/ATTS DNA-binding domain. It is preferentially expressed in the skeletal muscle, and binds to the M-CAT regulatory element found in promoters of muscle-specific genes to direct their gene expression. Alternatively spliced transcripts encoding distinct isoforms, some of which are translated through the use of a non-AUG (UUG) initiation codon, have been described for this gene. [provided by RefSeq, Jul 2008] (NCBI Entrez Gene Database, 7004)

Link: https://ncbi.nlm.nih.gov/gene/7004
Set type: transcription factor
Association: target gene-transcription factor associations predicted using known transcription factor binding site motifs
Measurement: association by computational motif search

Genes (2500):
H3C7 H4C15 SLC39A13-AS1 FMO4 MPZ ZNF284 RGS18 FGD3 CT45A8 GANC IL17B ABCB4 ANKRD1 POLR1A KLHL22 NT5C1B-RDH14 IFI44 DMTF1 OR2T2 KLHL38 SREK1 KRTAP10-11 IGSF9 GNE MAMDC2
TRIM6-TRIM34 DDI2 SLC15A5 NLRP8 CEP78 SULF1 GPC5 NSG1 MBD1 URAD PGC SLC25A52 PRR20E VPS37C FAM236C SERPINA9 RAB33B RPS6KA6 RCC1 FAM236B SH3YL1 H2AC11 ZNF132 MAP1LC3C ARAF
KIFBP NR2E3 DEFB127 PPIAL4E KISS1 ZNF695 OR8B8 H2BC4 RBM14-RBM4 MARCHF9 CHURC1-FNTB OR7A17 IL33 SPANXA2 ARL17B TMC2 SLC25A36 OR7A5 ADH1B ATRIP GKN2 HPSE2 TDO2 SPANXD ZNF275
CLDN14 ARPP21 CLCN3 GIMAP4 CLEC10A ERLN IL4 SH3BGRL GPR45 MSANTD3-TMEFF1 SMAP2 AMTN DLC1 TNFSF18 TSPY10 GNG7 ZNF547 ACTR3 CIB4 TKTL1 CRIPT SLITRK4 SFI1 FAF1 FNTA
PCDHA7 ID4 GYS2 COPS3 CHGA CCDC39 SOCS4 KLHL15 GLYATL1B GZMH RGL4 CPA4 PLCL2 SP8 TAAR2 COG3 SLC15A2 OR51T1 GKN1 EXOC6 CT45A7 FAM168A TM4SF1 MRC1 DNAH6
POFUT3 MMP12 VWA3A SPX IFI44L CDH11 CAV3 EGF ADAMDEC1 CSDE1 CA3 SELENOP TRIM75 HECA BTRC THSD1 PBOV1 NCF2 CCL22 NANOS2 SH2D4B ORM2 TBCA PLAC8L1 GSTA2
ZC3H11C UGT1A9 ZNF212 BTN3A3 B3GALNT1 KRTAP5-11 SCD NXPE4 REPIN1 ERC2 CCDC80 KRT18 IFITM1 C1D NEBL TOX4 KCTD11 APOF CYP27B1 EWSR1 KAT7 CYP4A11 CDH5 ABCG1 OR51F2
NPRL3 IRF2-DT CBLN2 APELA ZSCAN20 UBE2Z SLPI MYH1 TEX13D AGER G3BP1 ZNF761 ZSCAN26 PPIAL4C VSIG2 ZFX ADAP1 MTHFD2L PEPD FABP2 FER PLOD2 LGALS3 BATF3 IKBKE
PCDHA6 GJB4 PMEL KRT26 CLEC3A RSL24D1 CPB2 SLC19A1 NSF RIOK1 VCF1 ZNF28 AARD ZNF157 SLC10A6 CACYBP HNRNPCL4 CCDC152 WNT5A AKR1A1 DNAJC5 PRNP OR8B12 HSPA13 HSPA1A
ZNF763 ZNF224 SPPL2B LSM7 MPV17 SPATA19 GCNT1 IKZF3 SLC6A4 BBC3 FER1L6 RNASE12 INPP4A SAXO5 MMS22L OR52J3 EXPH5 MED12 ATP13A4 CCDC81 ZNF532 GRK1 EXT2 PPIP5K1 SMIM10L1
TAS2R14 LAMA4 KCTD3 CNIH4 SLC30A10 ATOH8 SHLD2 RNASE13 SLC35A2 PPP1R9B QPRT RPP38 ZNF765 FFAR3 BOC MIPEP DDX52 WWTR1 RIMS3 KRTAP5-7 HAVCR1 LCOR FKBP9 TMEM219 NTNG2
CFHR4 CCL26 PPP4R3C GALNT18 SLC39A11 DDR2 UHMK1 SMAD1 UGT1A8 PIMREG AFM DUSP28 GALNTL6 KIF2A MED6 EXOG TIAM2 GHR MORC1 ANO6 G6PC2 SLCO1B1 HBE1 OR51B5 HBG2
CDK2 SENP6 CLEC12A PRR23D2 GUCA1ANB-GUCA1A HOPX LYZL4 KLF17 ARPIN-AP3S2 PRRC2A OR2H2 CLEC4M TINAGL1 RHEBL1 TMEM213 THEMIS MYH4 SCN8A FAM90A10 NPIPB13 ZNF215 ARHGEF10 SPATA9 SSTR1 RFC5
FBLL1 SLC9B2 ANKRD29 KCNQ4 IL5 TNP1 BPGM TEX28 FAM234B ZBED1 DHRSX EML6 UTP14C ZNF317 IQCF3 FAM184B PCDHA12 ROPN1B ZDHHC22 PLA2G2A CLN8 RBM33-DT DNA2 FUT3 PLSCR2
FPGT-TNNI3K RAPGEF3 AKAP6 SCN1A CTSD ALG10B CTSZ OSBP2 MUSK LRRC4C RIPK3 HRNR FABP4 HBP1 SOSTDC1 OR8D2 PPP4R4 TRIM39-RPP21 AP1M1 TTF2 LPCAT2 TBC1D21 RAP1B NCAPH PLAC1
IFI16 NOAZFP CHUK OR13C2 PARP2 PRND HEPHL1 SPATA2 RHOXF1 ABCB5 SLC25A38 SH2B3 STAP1 CRBN OR4C6 DESI2 SMU1 CSMD3 OR5B12 AGXT2 COL5A2 ZNF33A PPIL4 PANX3 INSYN2B
OR13C9 CR1 OR3A1 TBR1 ALDH8A1 NUDT7 ZNF234 GRID2 CCDC185 RNF141 OR5K2 CELA2A LEAP2 APOA1 EIF4A2 ORM1 KRTAP10-7 NUTM2G HNRNPCL1 OAS3 PRPF38B ALKBH6 CD38 FCGR2B SLC16A6
OR2T4 CORO1C MBD3L4 MROH9 ZFP42 GSTA1 PLA2G12B CDYL PDCD1LG2 NT5C1A GK2 ATXN7 CCL4 PFN4 FCGBP CMPK1 CFH TMTC4 CCN2 FBXO40 ETV3L CEP85L GPD2 OR5B3 HERPUD2
PRP4K KRTAP2-2 SLC22A9 DEFB114 LRRC17 TTC14 A1CF LCE3D SPAM1 CACNA1C LILRA1 GPAM PEX26 LY6G6F HMOX1 NPEPPS S100A5 LRRC69 NMD3 MYOC OR5AS1 RACK1 FAM47A IL23R BNIP1
POU2AF2 OTP KCNJ15 LDAF1 FGFR4 FAM111A FBXO46 RIPPLY2 AZGP1 TEAD4 SMPD3 ITGA1 PELO RPLP1 LSMEM1 NDUFAF3 FIBIN MS4A3 SLC47A2 MAST2 TACR1 KCNJ13 SOD3 RIMBP2 TAF12
RGS9BP TACC2 CDC16 OR1A1 APOA2 RMDN2 IQCF5 ASH2L ERVV-1 LSM10 TECTA DDC FRY AKR7L DYNLT5 TSHR FAN1 GPR27 TREML1 VSNL1 MTERF1 UCHL1 HDAC2 RNASEK SP100
FGGY PLPP6 GEMIN7 SIK3 SMYD1 PIRT SGMS2 CLRN2 ZNF396 RCBTB1 CALU ENTHD1 CLEC1B NAB1 ACOX3 PHGDH PLIN4 OCRL MYOZ2 ATP5MG SCML1 HMG20A SEMG2 ARRDC3 RWDD1
FARP1 NOX5 ADAM18 TTC33 SCGB1C2 OR6C75 BEST1 CLDN2 EPPIN-WFDC6 SNRPG TSPAN32 FBN2 SLC9A4 CCNG1 SPRTN BPHL BLOC1S2 PARP14 SPNS1 NUTM2D NUTM2B NUTM2A SYTL5 LIPK SCN2B
KRT20 OR2AK2 NR2F1 SFTPA1 FAM47E-STBD1 PRSS2 CEACAM4 ATP11C GLCCI1 NUFIP1 GPALPP1 SMIM10L2B UGT1A10 DGKB APOA4 TAS2R10 SPANXA1 KCNIP1 MOCS2 NCOA3 URB2 SORD MCOLN2 EXOSC9 RNASE1
CXCL10 RHOJ FHL5 TBC1D31 RBP3 DAPL1 ARF6 CTTNBP2NL SH2B2 RNF31 PRKG2 DCBLD1 DEFB113 GRAP2 ZP4 PRPS1L1 HNRNPK SPATA24 BBS10 DRD3 UBA5 CDC7 DEFB107B HSFY1 NOXRED1
TGM3 MRPL42 CASP12 PMFBP1 PSTK SLC16A1 SGO1 CYP1A2 ZMAT5 PKIA LMTK3 OR5T2 PCDHGB7 ASAH2 MPP4 RHOD TLK1 PROX1 FAM25G ATP6V0E2 OR52A5 CD3D GPR21 ADSS2 GSX2
DYNLRB2 ZIK1 TXNL1 WDR7 HSH2D CLNS1A GPIHBP1 LDHB SPADH CCZ1B GAD1 TECPR2 CINP DEFB125 DMRTB1 PLEKHM2 OR2F2 RBP5 ISCA2 USP25 UNC13D TRIM36 GLP2R GSG1L2 KRT7
UBASH3A ICE1 NCKAP5 FMNL2 DNAI1 ZNF30 GRM3 KRT80 SMYD2 SEC61A1 KRT86 RAB40A FLNC PPP3R1 HINT1 RHOT1 TCF21 GLMN HSD11B1 GFAP RIPK2 TRIM51G PTPN12 SEC24B HIGD1B
MOGAT3 SPACA3 NGEF SERPING1 SLC5A12 UHRF1 MEX3C GAPDHS DAW1 FAAH2 ROBO1 EDN2 NSD3 PRH1 NECTIN4 MSL3 CFAP206 LIPN PPP1R3F MPP3 UBD LEUTX RCAN3 DTWD1 FAM227B
APOBEC3B COLQ DEFB4A CD70 DPT PHF8 NLGN4Y PRIM1 SLC2A7 NPIPA2 EDA PPM1D ECD MPEG1 RHBDD3 TSPY2 SNX12 DBN1 LIPE RAPGEF4 PCDHGB4 CARD16 CADPS2 OR52A1 OGFOD3
HEXD SERINC3 IRAK4 NSUN3 FAM89B UBAP1L OR7C1 NDRG1 IQCF1 GATAD2A SLC2A2 NOC3L MOB2 ACTR3B TET1 VPS72 PGLYRP1 TMEM81 HLF CD53 SOST PLXDC1 TMPRSS3 NEK1 TKFC
ASB11 DLK2 BRMS1L AKT1S1 MYD88 CCDC198 HOXB7 GART SON OR4C45 ACSM2B PPIAL4A SCGB2A2 GJA5 XIAP PSMD5 TRMO BCL11B SLF1 CES5A OR1N1 CRX NAB2 SVOP VSTM2A
TCEAL7 PTCD3 TMEM37 AIF1 CHN1 TAS2R8 OR52W1 OR51E2 OR51C1 TOPORS DISC1 LPGAT1 ADAP2 TEFM HSD17B4 SLC35F4 GCLM XRCC5 FAM153A CHD4 TNRC18 MICB NT5DC2 CD8B CERS2
CYP1B1 TARP ZNF593 TXLNG CCDC157 SF3A1 CYRIB LRRC3C SMARCD2 ATE1 ST8SIA3 RBL1 SRFBP1 TRIM49 SMIM29 HDAC9 CARD18 BPNT1 SCEL SPINT1 KRTAP26-1 ZNF528 WASL ZFYVE9 ZEB1
ZNF845 ZNF525 RPUSD2 TRAPPC1 CNTROB PRAF2 IP6K3 ZMIZ2 ZNF813 KRT28 IL18 RGS20 CXCL8 TMEM270 LRSAM1 PUF60 HNRNPCL3 MOCOS MAG GPX2 RASD2 MTDH RALGAPB PIKFYVE KLHL5
PLCXD1 ATP1A4 LCN6 STARD10 NLRP2 ADH7 GSTCD HPDL CST3 DNAJB14 MAP4K2 RAB40AL RARRES2 KIF5A EIF5 FRG2B FRG2 HMGN5 LTBP4 NR3C1 GPHB5 SLC7A14 MAGEA4 POLGARF ZC3H7B
SOD1 TSKU PAPLN CAMK2A OR6Y1 ERG28 ISOC1 KRTAP5-3 TEAD1 MYL4 NFE2L1 MTHFSD DLEC1 OR4M2B PBDC1 SHBG KIAA0825 RAP2C MID1IP1 HIP1R DAPK3 HID1 CLDN34 OR5H1 FAM90A19
RRAS2 OR52E4 FAM171B NDUFB6 TMEM100 TMSB15C CBLL2 LGALS9C SLC38A8 OR4C15 FBXW10 SRRM3 COPS2 CFTR DUXA CLPS AREG CPNE1 ABRAXAS1 KCND2 SCAF8 TAC4 ZKSCAN2 SPIN3 ACTRT3
PZP DNAJB8 CXCL13 SLC10A2 CDC42EP3 RAB6C RSRC1 SERPINA2 GFM1 AKAP17A CA14 SYS1 SMC5 MYOF RAD23B NDUFAB1 OR14I1 SOAT1 TGFB2 OR8G1 BABAM1 TJAP1 PLS3 TCF7L2 JADE2
RXFP1 DLAT BTNL2 SPINDOC WTIP CPNE8 FASN CFAP97D2 TRPC4 PALMD ZBTB38 LECT2 SNU13 SYNPR ZBTB42 ZFAND6 AAK1 UGT1A7 AKR1C1 BANF2 NDUFC2 HMGN3 YWHAE MEGF10 ZNF23
SMTNL2 CNTN4 CLCN7 NREP EPHX2 SCUBE2 MAGEA1 MMP3 TRAPPC2L WNT2 SH2D1B NRAS OR9A4 MAT2A TAAR6 CLCF1 NDST4 DTNA PLG FLVCR1 MATN3 TBC1D8B FDCSP GPR132 TECRL
TMEM208 SPATC1 ATP10A GLTPD2 FREM1 SLC40A1 PLAC8 H2BC15 FOXD4L4 FOXD4L3 SLC25A2 OR51D1 TBCEL LINC02854 ITGAD VSIG10L NATD1 CDH20 FNDC7 GPT2 CLEC18C SVEP1 CYTIP SNCAIP GNAI2
PCDHA5 ASCC3 SLC23A3 SMIM3 GPAT2 TACR2 DEFB118 TEX15 WNT1 ANXA13 NFKB1 DDX11 OR2H1 OR11A1 SEC22A STEAP1B SEC16B HELQ SPRY3 SPMAP2 YLPM1 OR2Z1 MS4A6E TRIP4 PCLAF
NAIP MRO CUL1 SFXN1 TRIM49D2 OR51B6 SLC17A1 FAM114A2 MFAP3 GLRX5 TMEM176A UBE2QL1 FHIP2B SLC45A1 LYSMD1 TEX11 VMO1 SRSF3 INSL5 ZNF439 SRPK2 SLC38A1 OR13H1 ERBB3 ZNF671
CLPTM1L PM20D1 GMNN PSPN UMOD KDM8 RHOB HMGA1 FURIN CLEC6A FSCB TGM2 DEFA6 IL34 TRMT10C FZD6 PTH2R OR8A1 ESR1 FREM2 FABP12 TEX10 SMIM21 TNXB EXT1
POFUT2 POLR2H CNTNAP1 SLC4A5 PIM2 HIP1 DOC2A WFDC6 TEK RAP1A SPATA16 VCPIP1 TMBIM4 OR6J1 NMS CRTAM METTL16 FAM13B CCL1 ZNG1F VPS4B CCDC9B AKR1C3 ZNF329 ARMC5
RBM22 MRPL58 KEL NFKB2 FAH PKDCC RBM15 EZH1 CBL IFNB1 ANHX SMLR1 LYPLAL1 SPACA6 CST9L OR13C5 LSM6 OGN SCYGR5 SMOX OR6B3 ZNF726 MCMDC2 UPK1B KCNK18
SELENOV MLXIPL IGF2R GCSAML SPRYD3 CSF2 APOL2 ING3 EPDR1 TAF15 GAL3ST1 ZBTB37 CRTC1 PDIA5 ACSBG1 OR8B2 RIOK3 TMPRSS11A FLRT3 CCNG2 ARHGAP5 CORIN LEPROTL1 KCNJ6 DEFB105A
GJA9 SPATA31D1 ARHGEF12 CSE1L LRRC15 GK3 KLHL31 EIF2D TDRD3 SLC26A3 BZW2 SEPTIN2 DNAAF10 SPATA45 MRPL3 YIPF6 ABCC12 HSD17B7 TENM2 CAV1 C2CD4D CD226 RNF144A TGFB1I1 CHURC1
SLFN12L BARHL1 CHRNA1 CD163 STX7 PEDS1 RAD21L1 DAZL ASB12 ZRANB1 RAB5B ABL2 KRTAP19-1 COXFA4 SRRM1 MAB21L1 CYP2U1 AMBP KIAA1143 GARIN6 NHSL2 ZNF454 ZBED6 ZC3H11A TCL1A
LINC02268 CAPZA2 MRPL43 OR2D2 OR2M2 PAX4 SMIM31 CD40LG OR5D14 EPPIN ZNF428 HDAC3 N4BP2 PABIR3 ATP6V1F CNKSR3 ZBTB1 PAPPA2 CLEC5A WDFY2 CATSPER4 PCDHA3 CCDC43 SFMBT2 TAS2R13
TMEM87A MAGEC3 A2M GBP5 CCRL2 TEDDM1 CEP72 SEMA3A IDS RGL3 RPS6 OARD1 CCL4L2 PDPK1 RNASE9 ABCD4 ALDH3A2 SIGLEC12 ZNF254 CYB5R1 TRIQK MOGAT1 WDR83OS TNFAIP6 TMEM139
FAM204A MPP2 SMARCAD1 DUSP19 MCM8 GMCL1 GSG1 OR11H1 OR11H12 PATE4 OR10J4 NME9 OTOA ZNF800 DHPS PTPRB AKR1C4 MYH10 PPT1 ITSN1 LRP12 UBC CNOT6 PDE12 TMEM259
MDFIC CFAP126 ZBTB48 MCF2 KIAA0408 AMN GAGE10 OR51I2 SLC10A4 L3MBTL3 PTCD2 RHOBTB2 ZNF548 HHLA1 VAT1L ASAH1 GBP2 OR5AK2 OR4C13 TRIM15 GNL2 PAFAH2 ZNF713 FAM13A ITGB7
EPGN TCHH HAPLN2 SLC25A28 LZTS3 ZNF772 COL14A1 ZNF471 MEGF9 CAPN11 PIK3C3 BCAT2 LHX6 LYVE1 ZNF676 IL1A OR10J1 GJA4 CERS4 HLA-G WFDC12 ENPP5 DNAJA1 APTX TACC1
FYB2 URB1 ADGRL2 EIF3J MIER2 MMAA DEK CLEC12B CLDN5 PCDHGB1 AMELX SPMIP11 OR10K1 OR2J1 SPANXN5 ODF2 GPBAR1 CFAP144 NUP160 TMEM255A SUPT5H RPS16 TLX1 ULK1 LRRK1
KCNE2 FITM1 TSPEAR EQTN LRRC9 PSG5 PLS1 GAA TIMM10B ARFIP2 KRTAP20-4 SAP30 MRPL48 ANAPC15 OR11H2 KRTAP27-1 TAS2R46 SLAMF8 CPB1 GPRC6A MKRN2OS INPP1 POU6F2 EPRS1 DNAJC12
SRSF11 LRRC40 NFIA OR4Q2 OR1L8 OBP2A WFDC10B AFF1 SLFN11 IGFBPL1 ZNF775 IGFBP4 ATIC TSPO2 AHNAK HERC6 ZNF304 KLRK1 GTF2H2 DCAF8L2 DYNC1I2 CAPN8 EID3 EIF5AL1 IFT43
ABCA12 THOC7 NOTUM GRWD1 TOR2A CT45A5 GMPS ERICH5 DYNC1I1 OR52M1 SENP8 FSIP1 RNF8 MAFK PTMA GSTA5 PPP1R9A PRAMEF26 AQP8 RAMP3 MTRF1 TIFAB IZUMO2 PACS2 UQCRB
SPOCK1 CDR2 IGFL2 YIPF4 TAS2R38 RPL3 LCE3E ZBTB3 CBY3 CGGBP1 ZNF69 ZNF256 ZNF587 ALOXE3 ZWILCH FAM81B IFNA8 SMIM42 LHFPL5 UNC5CL CALCOCO1 DACT1 CYCS HMHB1 BSND
PCGF5 FATE1 PLXNC1 GZMB KLF9 PSORS1C1 PLEKHB1 SP7 HSPA1L CKS2 PTPRQ PPP1R27 IL27RA SLFN12 KRTAP10-8 ATP13A3 QRFP ALPP STXBP3 COMMD3-BMI1 ADCY6 PPBP UGT2A2 TMEM8B BGN
RPUSD3 FSBP HERC3 CLPX AP1G2 ATOSA OR52L1 KLK6 ERP27 FNDC5 CEACAM21 E2F4 SMIM39 CSTF2T ATP1B3 PIAS2 ZNF461 ABCA9 RHOBTB3 SPEF1 ADRA1B GPX6 PRKAR1B TUBGCP3 DSPP
MGLL OOSP1 MAGEB6 ANXA2 TRAF3IP3 KRTAP11-1 SERPINA7 TAS2R19 PATE1 SH3TC2 IFIT1 TTC21A NAT8 OR5P3 OR2G3 PDYN WDR49 COMMD2 CROT KCNC2 NNAT GPR61 EMX1 GALC PNISR
TRIM32 MSR1 ATF7 KDSR-DT HOXD11 TMEM242 NIT2 TRIM49B TRIM49C IFTAP ZHX2 LY6G6F-LY6G6D CCR8 MROH7 CDH8 CERS6 PIP5K1A PCYT2 BET1 NLRP2B ZNF662 PLEKHA3 ACTN4 RASGRP3 MADD
CALM1 AIF1L PAFAH1B1 REXO2 PLAAT2 CCDC158 RHOF NSG2 ARRDC5 CREBL2 AK1 BLTP1 DMAC1 HEMK2 TBC1D3I ZNF543 ZNF514 ZNF2 TRIM10 MTFR2 LARP1 PNKP CCL16 RAD50 EXO1
SLC5A4 KIF20B ZRSR2 PBX4 CPAMD8 CP RAB43 SP140L TDRD6 CNTFR TRPC6 KCNA1 BLVRA GPR88 GALNT3 CDPF1 NPIPB15 HSPB3 ETV1 TBXAS1 SAXO6 DAOA CDCA3 GUCA1C PCBP2
DHX37 SF3B4 APEH ARAP3 ZNF630 OR4N4 OR4N4C RBM47 PPP1R15A SLC6A2 GSTK1 GC CFAP92 CSDC2 CDRT15 GPX8 OR5B21 TPRG1L SMOC1 TMEM184C POMK CSPG4 AGR2 OR52I2 KIFC1
MRPS2 CT55 INPP5B SKA2 SMCO3 CNTN1 IGSF1 MAP3K20 SPATA31E1 ABHD17C COASY NUDT3 B3GNT2 LCA5 MTO1 RNF214 PHLDB1 COMMD8 COQ7 CSRNP2 NPPB CYP2E1 SLC39A10 PIR PPP1R26
BAAT ANKZF1 ATG9A GNG11 CIC SERPINB10 TRPM8 OR5H6 PRB4 KRTAP6-3 SERPINB2 MALT1 GBP1 TBC1D19 PPME1 ATP2A2 MYBPH FAM229A B3GLCT LIPH DEFB134 CCDC149 NTN3 CAP1 ADCK5
LIFR PRSS58 PSMC5 THOC5 POLR3D N4BP3 RPS6KA4 ORMDL3 TNFRSF1A TMED2 SSBP1 SPDYE4 RAD9A PITX3 MSLN VGLL2 TBC1D22B C3AR1 ABCA13 TMOD3 ELP6 CDADC1 IL1R1 ENO4 RPL7A
MED22 GNRH1 HPX ZNF229 DDIAS SRI SLC18B1 MCM7 DHRS2 CHPT1 SEMA6A CBY1 FPR2 TKTL2 SPATA17 METTL4 NDC80 C2CD2L GLRA2 RING1 MTMR2 TMEM181 TOMM40L PUS7L RNF185
PRAMEF1 LIN54 TCP11X1 IZUMO1 STEAP2 MDFI LMOD3 CEACAM8 TRIM43B ATP6V1G1 S100A11 PECAM1 TMOD4 OR52R1 YIPF3 ZNF226 FAM110B TUBG2 ABHD10 CRIP3 MMP7 BAX ZNF546 SLC7A8 F11R
ALDH1A2 KRT32 SPINK1 CNMD ACD ETNK2 AADACL2 UQCRC2 OR2M7 CITED1 OR2L5 CLDN8 ZNF880 DUSP10 CCDC73 UBE2D1 HSD17B14 FCRL5 GPR6 UBE2D2 ADGRE2 DNMBP TBC1D3G DUT-AS1 BRINP3
GLIPR1L2 LYPLA2 ANKRD61 PALS1 OR13C8 ZNF510 TAGLN ADAMTS19 OR5AU1 IKBKB STAM CCDC85A ESCO2 TM6SF2 NPM3 ZFP36L1 AOAH ZNF90 FAM9B RPL37 ZMYM4 NUP62CL L3MBTL2 MB DPYD
CFAP57 WBP2NL RNASE7 MSTN EIF3M SGIP1 B3GNT5 SERINC2 ZNF17 TAF11L12 GP9 TRIM63 RAB28 PCDHA4 CLDN25 NR1H3 ENPP2 JARID2 OR2T12 CCN3 RAC2 NKIRAS1 PTPRE FGF7 EXOSC8
PDCD6IP PBXIP1 RIN1 NCOA6 TAS2R7 OR2L2 ADA2 ZNF559 PIK3R6 RCSD1 PISD TNMD GATA4 PTGES PCDHGA9 SYTL2 DNPH1 STAT2 AMACR GSTT2 SEPTIN9 KCNA4 ELOA2 CAPN2 SNURF
DRC2 THSD4 UTF1 FCGR2C UGT2B7 SLC39A2 NBPF6 TRIM21 NXPE1 ZNF93 IRAK1BP1 KIF1A PLA2G4A FGB SLC25A16 OLFM1 FAM229B PANK2 ITM2C TMEM171 SNX24 RHEX RHD SZT2 MED8
CLCA2 DENND3 VPS54 ITIH2 TICRR MINDY4 SACM1L PXDN KRTAP19-8 TAF11L7 PDE6A POLG2 CDH13 NHSL3 PDF ARR3 FHIT ZNF814 RBM34 CDC20 NELFE SKIC2 CASQ2 USP6 LYZL2
ADIPOQ KRIT1 LIN37 ANKIB1 DMD COQ5 RAB27B TMEM9 USP20 NPNT FTL MRPL13 MTBP COQ2 SERPINE3 ZNF613 PRR5L TRMT10A MTTP AGBL5 KLHL35 NFIL3 RPL13A SERPINH1 TOB1
SPINK4 ORC3 INTS7 ADAT3 DTL SCAMP4 MSH6 OLFML2A LRRN4CL ALDH3B2 RIBC1 LCE1F PRB3 HTR3C SULT1C4 TNFRSF21 DEFB119 IRF1 NGLY1 OR8G5 NCAPD2 MS4A5 MVD OR2M4 HSBP1
ETFRF1 FOXO3B TFE3 DDX18 HMGB3 CHST14 GJA8 PHC1 GAL3ST3 TTPAL ODF4 EXOC8 TOR1AIP1 DEFB130A DEFB130B PEBP4 IMPDH1 COX7C SLC9A9 SETD4 OR1D5 MARCHF7 PSMC3 ZNF222 KCTD16
BPI YIPF5 KLRC4-KLRK1 GLRB COX16 SMPD2 GM2A HOOK2 OR10A5 EYS LDLRAD2 OR51S1 SPRY2 ACO1 ZNF808 SPMIP3 APOBEC2 APOL3 RIOK2 GPM6A ZNF25 ACTBL2 STK32B RCOR3 CASD1
GLIPR1L1 PNPLA4 CEACAM19 CHMP4C ESD FAM117A MRPS10 CHMP5 STX2 GPAA1 ADPRHL1 FAR1 ENKUR CXXC1 ODAM PDGFRA PCDHA9 GAN NLE1 OR1B1 ZNF888 SMCP OR2K2 FERMT2 FOXP3
FGF13 RPL21 ZNF213 CCM2 CYB5D2 GTF2E2 HAL ADH1A AOC3 GNB5 VSTM5 INTS10 EHD3 CAPN14 SEPTIN14 CBFA2T3 KLRC1 UPF3B CALCR SINHCAF ARL5C ABCA10 LMNB1 OR5M3 ATP1B1
PXMP2 GIMAP1 GIMAP1-GIMAP5 TULP2 SNRPN COL10A1 RPS4Y2 ANP32E MARS1 HKDC1 PER1 DSCAM NR2C2 SLC22A1 PDHX TYRP1 BHMT IQCF6 ARB2A BGLAP ZFP37 AGTR1 RYR1 RNF148 TMEM71
CLDN22 YIF1B OR5H15 KLF5 LAS1L OR5K4 BRD1 CD63 UGT2B15 RAD9B VPS29 SOX4 PEX10 CAGE1 EIF5A2 SPRR3 POM121L12 GPR15LG ILDR2 MAEL PYDC1 OR4F17 AICDA IL1RAPL1 SRD5A1
NSUN2 KIAA2012 TAF7 HUNK SSU72L2 SPICP3 SAA2 HSPA1B NACAD ALKBH2 SCGB1D2 RPL12 DOP1B SRBD1 PXK NEMF TRMT112 PRDX5 PLPPR4 ADORA3 NFU1 ZNF530 TTYH1 LOC100288966 SUN3
EVX1 NBPF26 NOTCH2NLC MAP3K4-AS1 DTNBP1 CMTR1 TIPE1 POLR2I NOTCH2 TNNI3 DIRAS2 FBXW8 SIM1 DYTN POLD4 DAND5 NPC2 WBP11 FSHR SLC17A7 LYRM1 GINS2 NR1I3 KIFC3 TMC3
PDE6D CIMAP3 LINC02762 PPID LACTBL1 ENDOU PRKDC MCM4 TUBE1 BMP5 NVL FRMD7 SMIM36 CXCR4 LGALS14 TUFT1 DIPK2B STK25 C4BPA NHS MEF2C ADAMTS15 OR52K1 HNRNPC GSTM2
ACVRL1 ZNF550 MMP27 ETV4 THG1L CCDC34 PRSS56 F13A1 GLYCTK OTUB2 CALHM5 ST8SIA1 MINK1 RNF150 CCKAR SETMAR LIMCH1 USP17L4 CRACR2B GPR148 OR4F15 NAP1L5 PTGR1 EHD1 STMND1
LACTB2 PRRG3 RAB3C ACOT1 CHRM3 SWSAP1 FLII CCDC66 PARP8 TOP1 CUL5 LRRC3B DCAF4L2 NFYC LPIN1 ABT1 IKZF1 BICC1 DIDO1 CYP19A1 CSRNP1 TSPAN33 PDGFRB BAK1 BTBD3
KCNK6 BCAM OR8D4 VEGFA OR10AD1 OR1C1 NIPBL PHETA2 SNRPD2 RNF7 RANGRF NEXN MUCL1 IGSF11 RSKR STX4 TLL1 OR2A2 SLC43A3 RAB7B FBLIM1 MCTP2 NMU MTMR11 RPIA
EIF2AK3 MIS12 OTOG PIK3CA PMEPA1 MBD3L5 ZNF112 OR2J3 KTN1 COX7A2L GAGE12B NTRK1 ECHDC2 SYCP2 STYK1 FBLN5 TUBGCP4 DEFB131B RALYL GRAMD2A RFESD BBIP1 DOK4 LALBA MS4A7
MS4A14 ZNF674 OR1M1 OR3A2 OR1R1 COL15A1 HPGDS CIROZ KCNMB3 TP53RK DDI1 SAMD9 HBB CHPF2 PTGES3L ZNF610 KYAT1 EIF3E EMC2 FAM181A ATL1 ZNF83 PLA2G4D TRPC5OS NME4
CCDC192 NPIPB5 REELD1 ASB17 WDR19 MAP3K12 FPR3 RGPD6 PSMD6 ASF1A TPRX1 IGSF23 SLCO1B3 KCNJ14 GMPPA BACC1 SELENBP1 CHP2 PTX3 MTUS2 SIL1 CCDC124 TSFM GABRG3 CCDC125
OR4D2 RTCB SLCO4A1 HIVEP2 SYNPO LAPTM5 SECISBP2 KCNIP4 LDB2 AURKB TRAPPC2 OFD1 SPARCL1 MT1H SNPH DARS2 HOOK3 UCHL5 ITPRID1 MID2 ZCCHC12 TGM4 KXD1 GTF2H2C RPS13
OR7A10 IMPA1 RHOH SERPINB5 TNNI1 PAIP2 GSX1 H3-3B LYZ KAZALD1 MTRFR PAFAH1B3 ATG9B ZNF780B ADAM9 TM2D2 CTCF PARP9 DTD1 KRT84 SERPINA4 SERPINA5 NAA40 SMIM8 DEFB136
SNAP25 OLFM3 GRIA3 GRK7 WNT9B TRMU OR2A7 PKD1L2 ROPN1L SLC7A11 HTR2B SRGAP2C APOD PKP3 AAR2 HYDIN CABCOCO1 KRTAP13-1 IL36B FHL2 TEX264 KRT37 TTC39B ACCS DHX8
CNBP ENPEP CYP3A5 SLC4A4 CBX1 MMACHC CCDC163 CNGB1 PI4KB MATCAP1 PPIE PTPN23 CYP7A1 TMSB15B COX6A1 OR8H1 LRIT3 LOC105378220 SLC22A7 HSPA12A NSUN6 ARL5B PRSS48 POU2F3 MEA1
GPR18 LACC1 FAM161A TAS2R16 CTBP2 HTR4 OR10H5 LACRT ALX3 PDZD9 SIAH1 IGLL5 OR10H1 MROH6 USP17L10 DHX34 LRRC74A ANGEL1 CCDC106 PRPSAP2 KCNN4 STXBP2 LILRA6 EGLN2 PLEKHG4
